Organism: Drosophila melanogaster
Source: FlyEnrichr library GO Biological Process GeneRIF Predicted zscore
Set type: genes predicted for the term from their co-expression with genes already linked to it

Genes (92):
18w, ab, AGO1, alpha-Spec, Antp, ara, B-H1, bowl, ci, Cip4, Cirl, CrebA, dally, drl, ec, EcR, ed, emc, en, Fak, fj, fra, ft, fz2, gbb,
GEFmeso, Gli, grh, grn, hbs, hid, how, hth, InR, Inx2, Inx3, jing, Kdm2, klar, kn, knk, kug, kuz, LanB2, Lrt, Magi, mew, mirr, mys, N,
nkd, noc, Nrg, Nrx-IV, ogre, pk, PlexB, pon, Psi, ptc, Ptp10D, pyr, Rac2, rib, robo2, rols, rst, S, salm, sano, sd, Ser, shg, sinu, Snoo,
Src42A, tara, TBPH, Ten-m, Toll-7, Tollo, Traf4, Trl, trn, ttk, uif, unc-5, vn, wg, wnd, Wnt5, zip

Set: embryonic heart tube formation (GO:0003144)
